Organism: Homo sapiens
Source: Harmonizome dataset GO Biological Process Annotations 2025
Set type: biological process
Association: gene-biological process associations from curated gene annotations
Measurement: association by literature curation

Genes (18):
- MT1E (metallothionein 1E)
- ABCB6 (ATP binding cassette subfamily B member 6 (LAN blood group))
- MT4 (metallothionein 4)
- SUMO1 (small ubiquitin like modifier 1)
- MT3 (metallothionein 3)
- MT2A (metallothionein 2A)
- DAXX (death domain associated protein)
- MT1X (metallothionein 1X)
- MT1M (metallothionein 1M)
- MT1B (metallothionein 1B)
- SLC11A1 (solute carrier family 11 member 1)
- HSF1 (heat shock transcription factor 1)
- MT1G (metallothionein 1G)
- MT1H (metallothionein 1H)
- MT1A (metallothionein 1A)
- MT1F (metallothionein 1F)
- SLC39A8 (solute carrier family 39 member 8)
- MT1HL1 (metallothionein 1H like 1)

Gene set: cellular response to cadmium ion
Any process that results in a change in state or activity of a cell (in terms of movement, secretion, enzyme production, gene expression, etc.) as a result of a cadmium (Cd) ion stimulus. (Gene Ontology, GO_0071276)
Link: http://amigo.geneontology.org/amigo/term/GO:0071276
